GOBP_ACTIN_FILAMENT_BUNDLE_ORGANIZATION
Mus musculus, MSigDB 2026.2.Mm, GO biological process

actin filament bundle organization

Exact source: GO:0061572

Members (192):
Abl1, Abl2, Actg1, Actn1, Actn4, Add1, Add2, Aif1, Aif1l, Alms1, Apoa1, Arap1, Arhgap28, Arhgap6, Arhgef10, Arhgef10l, Arhgef15, Arhgef18, Arhgef5, Arpin, Arrb1, Asap3, Bag4, Baiap2, Baiap2l1,
Baiap2l2, Bbs4, Bloc1s6, Braf, Cald1, Carmil1, Ccdc88a, Ccn2, Cd47, Cdc42, Cfl1, Cgnl1, Clasp1, Clasp2, Cnp, Coro1b, Coro2b, Cul3, Cx3cl1, Dbn1, Diaph3, Dlc1, Dmtn, Dnm2, Dpysl3,
Eef1a1, Eln, Epha1, Eps8, Espn, Espnl, Evl, Ezr, F11r, Fam107a, Fam171a1, Fermt2, Fhdc1, Fhod1, Fhod3, Flna, Fmn1, Fmn2, Frmd7, Fscn1, Fscn2, Fscn3, Gas7, Gpr65, Hsp90b1,
Id1, Ilk, Inpp5k, Itgb1bp1, Itgb5, Kank2, Kank3, Kank4, Kctd13, Kiss1r, Lcn10, Lcp1, Lima1, Limch1, Limd2, Limk1, Lims1, Lpar1, Luzp1, Map3k1, Marcks, Met, Mkks, Mtor, Mtss1,
Myh10, Myh9, Myl9, Myo1b, Myoc, Nf2, Nox4, Nrp1, Oaz3, Pak1, Pak2, Parva, Pawr, Pcdh15, Pdlim1, Pdlim4, Pdxp, Pfn1, Pfn2, Pfn3, Pfn5, Phactr1, Phldb2, Pik3r1, Pik3r2,
Plek, Pls1, Pls3, Ppfia1, Ppm1e, Ppm1f, Ppp1r9a, Prkcq, Prkn, Ptger4, Ptk2b, Pxn, Rab40b, Rac1, Rapgef3, Rflna, Rflnb, Rgcc, Rhoa, Rhoc, Rhod, Rhpn1, Rhpn2, Rock2, S100a10,
S1pr1, Sdc4, Serpinf2, Sh3pxd2b, Shank1, Shank3, Shroom1, Shtn1, Smad3, Sorbs1, Sorbs3, Spag6l, Spire1, Spire2, Src, Srf, Stmn1, Swap70, Synpo, Synpo2, Synpo2l, Tac1, Tacr1, Tacstd2, Tesk1,
Tgfb3, Tgfbr1, Tjp1, Tmeff2, Tmsb15b2, Tnfaip1, Tpm1, Triobp, Tsc1, Ttc8, Ush1c, Vil1, Was, Wasf2, Wnt4, Zeb2, Zyx
